microRNA set: TCF24
Species: Homo sapiens
Database: miEAA, miRTarBase mature

microRNAs (14):
hsa-miR-548aj-3p, hsa-miR-548ae-3p, hsa-miR-548z, hsa-miR-548d-3p, hsa-miR-548x-3p, hsa-miR-548bb-3p, hsa-miR-548am-3p, hsa-miR-548j-3p, hsa-miR-548ac, hsa-miR-1255b-2-3p, hsa-miR-548aq-3p, hsa-miR-548ah-3p, hsa-miR-449b-3p, hsa-miR-548h-3p
